BRYOSTATIN
Homo sapiens, DGIdb

Targets (12):
- IL2RA (interleukin 2 receptor subunit alpha): NCI
- PRKCA (protein kinase C alpha): DTC, TdgClinicalTrial
- PRKCB (protein kinase C beta): DTC, TdgClinicalTrial
- PRKCD (protein kinase C delta): DTC, TdgClinicalTrial
- PRKCE (protein kinase C epsilon): TdgClinicalTrial
- PRKCG (protein kinase C gamma): TdgClinicalTrial
- PRKCH (protein kinase C eta): TdgClinicalTrial
- PRKCQ (protein kinase C theta): TdgClinicalTrial
- PRKD1 (protein kinase D1): TdgClinicalTrial
- PRKD2 (protein kinase D2): TdgClinicalTrial
- PRKD3 (protein kinase D3): TdgClinicalTrial
- PRRT2 (proline rich transmembrane protein 2): inhibitor; MyCancerGenomeClinicalTrial
